Organism: Homo sapiens
Source: Enrichr library Rare Diseases AutoRIF Gene Lists
Set type: genes associated with a disease
Resource: https://amp.pharm.mssm.edu/geneshot/

Genes (177):
CASP14, MARCO, CIT, MTR, CASP3, PSEN2, DST, SCD, CAD, NOTO, ERG, TNF, MTOR, SCN1A, SRI, COL18A1, PDCD10, HES1, EIF2B2, ATR, LYN, ECD, OTC, KY, ACE,
PDGFB, CDA, PICALM, TAT, TRPM2, ATP1A2, HTRA1, MSC, AGT, JAG2, COL3A1, RYR1, SLK, COL6A2, NUCLEOLIN, MUSK, LFNG, CD163, CRLF2, HBA1, REN, OCLN, MAL, PTEN, TGFB1,
CSNK1D, LTBP1, APC, POLE, JAG1, PRRT2, HP, SMS, PDF, VWF, INSR, FES, RHO, HRC, AZIN2, BMP2, CASP8, PGD, C3, HBEGF, EGFR, APCS, PSEN1, CD34, APOE,
INHA, TAGLN, GEM, FOXC1, DLL3, NOTCH4, CTH, PDE4DIP, PRKN, CD68, MBP, CA1, AIF1, FOXC2, HEYL, STAM, RYR2, EPM2A, KDR, SOX18, TGFB2, FBN1, CA2, ALOX5AP, RNF213,
TIMP3, ATG5, ADAM17, POLR3A, APP, ITM2B, VIP, HDAC3, FOS, ESR1, BMP4, PDE4D, NPAT, BGN, CSF1R, CA3, MAML1, DRD2, TTPA, CHAT, EGF, KRIT1, COIL, MYC, KCNA5,
CLU, MTHFR, ANXA2, FADD, TG, RBPJ, CBS, OLIG2, ICAM1, CSF3R, EID1, MPI, COL4A1, COL4A2, FURIN, PIGA, NOTCH2, SOD1, CACNA1A, LMNB1, MAK, ENDOU, VTN, NOTCH1, ASL,
NOTCH3, MPG, BID, CDH6, RASA1, GAL, S100A4, FAS, MESP2, CAPS, HEY1, GFAP, POR, THBD, MAPT, NDP, NUMB, GLA, PDGFRB, RYR3, DCN, TREX1, PRNP, HDAC1, ATP13A2,
POFUT1, AGGF1

Gene set: CADASIL
